Compound: PEROSPIRONE
Species: Homo sapiens
Database: Probes & Drugs

Targets (20):
- LMNA (lamin A/C): biochemical pActivity 4.9
- HRH1 (histamine receptor H1): inverse agonist
- HTR1A (5-hydroxytryptamine receptor 1A): partial agonist; biochemical pActivity 8.52
- DRD1 (dopamine receptor D1): biochemical pActivity 7.27
- TBXA2R (thromboxane A2 receptor): cellular pActivity 5.13
- DRD3 (dopamine receptor D3): antagonist; biochemical pActivity 9.55
- OPRM1 (opioid receptor mu 1): biochemical pActivity 5.01
- SLC6A3 (solute carrier family 6 member 3): biochemical pActivity 5.48
- ADRA1A (adrenoceptor alpha 1A): cellular pActivity 8.52
- ADRA2A (adrenoceptor alpha 2A): biochemical pActivity 6.66
- DRD2 (dopamine receptor D2): antagonist; biochemical pActivity 9.22
- HTR2A (5-hydroxytryptamine receptor 2A): inverse agonist, antagonist; biochemical pActivity 4.74
- CHRM1 (cholinergic receptor muscarinic 1): cellular pActivity 4.99
- ADRA1D (adrenoceptor alpha 1D): antagonist
- SLC6A2 (solute carrier family 6 member 2): biochemical pActivity 5.53
- KCNH2 (potassium voltage-gated channel subfamily H member 2): biochemical pActivity 5.64
- CHRM2 (cholinergic receptor muscarinic 2): biochemical pActivity 5.13
- ADRA1B (adrenoceptor alpha 1B): antagonist
- DRD4 (dopamine receptor D4): antagonist; biochemical pActivity 10.05
- SLC6A4 (solute carrier family 6 member 4): biochemical pActivity 5.43
